Inh L1 LAMP5 NMBR, allen brain
Homo sapiens, Human Reference Atlas ASCT+B tables

Located in: Primary motor cortex
Organ: allen brain
References: Bakken, Trygve E et al. 2021. “Comparative Cellular Analysis of Motor Cortex in Human, Marmoset and Mouse.” Nature 598 (7879): 111–19. https://doi.org/10.1038/s41586-021-03465-8.; https://doi.org/10.1038/s41586-021-03465-8

Gene markers (2):
PCDH18 RELN
